Organism: Homo sapiens
Source: HGNC gene groups

Members (4):
CLCA1, CLCA2, CLCA3P, CLCA4

Gene group: Chloride channel accessory (CLCA)
References: PMID:18954282.
Identifier: HGNC group 867
